Organism: Homo sapiens
Source: Enrichr library ARCHS4 TFs Coexp
Set type: genes whose expression correlates most with the named gene across public RNA-seq samples
Resource: http://amp.pharm.mssm.edu/archs4

Genes (299):
ABCA12, ACIN1, ADAR, ADIPOR2, AHCTF1, AHNAK, AKT1, ANKRD52, ANXA9, AP1G1, APH1A, APPBP2, ARFGEF1, ARFGEF2, ARHGAP35, ASXL2, ATMIN, ATP11B, ATXN1L, ATXN7, AXIN1, BAZ2A, BCAS3, BCL9L, BLTP2,
BMP7, BRD2, BRIP1, CACNA1H, CACNG4, CANT1, CARM1, CBX4, CCDC47, CCDC85C, CCDC88C, CDC42SE1, CDC50B, CDH1, CDK12, CDKN1B, CDYL2, CENPB, CERS2, CHD3, CHD8, CHST15, CLDN3, CLDN4, CLDN9,
CLTC, CNOT1, CPT1A, CSDE1, CTDSP2, CYB561, DCLRE1B, DCPH1, DDX17, DDX42, DHX38, DIAPH1, DIDO1, EEIG1, EIF3B, EIF4B, EIF4G1, ELK4, EP300, EPHB4, EPN3, ERBB3, ERGIC1, ERMP1, ESR1,
ESRP1, ESRP2, FAM120A, FAM91A1, FBRS, FOXA1, G6PD, GATA3, GATAD2A, GCN1, GFRA1, GID8, GLYR1, GNA13, GNB2, GREB1, GRHL2, GSE1, GSPT1, GTF2I, GTF3C1, HDGF, HEATR6, HECTD1, HIPK1,
HNRNPF, HNRNPL, HNRNPUL1, HNRNPUL2-BSCL2, HOXC13, HSPB1, HTT, HUWE1, HYOU1, IER5, IER5L, IGF2R, IGSF3, INHBB, INPP4B, INPPL1, IPO4, IQGAP1, IRS1, ISY1-RAB43, JADE2, JPT2, KDM2A, KDM3B, KDM5C,
KHNYN, KMT2D, KRT18, KRT19, KRT8, KRT80, LARP1, LLGL2, LMNB1, LPCAT1, LRATD2, LRBA, LSM14B, MAL2, MAML1, MAP3K1, MARK2, MBOAT1, MBTPS1, MCCC2, MCL1, MED13, MED13L, MLEC, MLPH,
MOGS, MYH9, MYO5C, N4BP3, NACC1, NBEAL2, NBN, NCOA2, NHERF1, NHSL3, NOP9, NOTCH2, NR2C2, NRAS, NSD1, NUFIP2, NUMA1, NUP153, NUP210, OSGIN2, OVOL1, PABPC1, PACS1, PAK2, PARD6B,
PBX2, PCF11, PCNX3, PDS5A, PICALM, PIEZO1, PIP5K1A, PLCG1, PLEKHF2, PLK2, POM121, POM121C, PPM1D, PPP1R15B, PPP1R3D, PPP4R3A, PREX1, PRMT6, PRPF8, PRRC2A, PSMD6, PTBP3, PTPRJ, PURB, RAB35,
RAD23B, RAI1, RALGAPB, RARA, RARG, RASSF3, RCC2, RCOR1, RESF1, RNF169, RNF44, RPS6KB1, RXRA, SACK1B, SACK1H, SEC16A, SEMA3C, SEMA4C, SEPTIN9, SETD1B, SF1, SF3B3, SLC25A24, SLC30A1, SLC38A1,
SLC38A2, SLC39A6, SLC6A6, SLC9A2, SMARCD2, SMCHD1, SMCR8, SMG1, SMG7, SOWAHB, SP1, SP3, SPDEF, SPOPL, SPTSSB, SRCAP, SREBF1, SRRM2, SSH3, STARD10, STC2, SULF2, SUPT6H, SYTL2, TAOK2,
TASOR2, TATDN2, TBC1D9, TBX2, TCF20, TET3, TFAP2C, TLK2, TMEM164, TMEM64, TMOD3, TPT1, TRAF7, TRAPPC10, TRIM25, TRIM28, TRIM33, TRIM37, TRIP12, TRPM7, TRPS1, TRRAP, U2AF2, UBE2Z, UBP1,
UBR5, UBTF, UHMK1, ULK1, UPF1, USP32, USP7, VANGL1, VMP1, WDR26, WWP1, XBP1, XPO6, XPOT, ZBTB1, ZBTB42, ZBTB7B, ZDHHC20, ZDHHC7, ZNF512B, ZNF646, ZNF664, ZNF687, ZNF740

Set: ZNF217 human tf ARCHS4 coexpression
